# Lomitapide mesylate

Organism: Homo sapiens
Source: DSigDB
Evidence: approved drug, PubChem bioassay activity

Targets (2):
- MTTP (microsomal triglyceride transfer protein)
- P4HB (prolyl 4-hydroxylase subunit beta)
